Organism: Mus musculus
Source: miEAA, NPInter mature

microRNAs (1):
- mmu-miR-486a-5p

microRNA set: NONMMUG002312
